negative regulation of lipid storage
Mus musculus, miEAA, miRPathDB GO Biological process mature

microRNAs (5):
- mmu-miR-151-3p
- mmu-miR-1a-3p
- mmu-miR-206-3p
- mmu-miR-378b
- mmu-miR-463-3p
